Set: increased hepatobiliary system tumor incidence
Species: Mus musculus (genes given as human orthologs)
Database: Harmonizome dataset MPO Gene-Phenotype Associations
Description: greater than the expected number of tumors originating in the hepatobiliary system in a given population in a given time period (Mammalian Phenotype Ontology, MP_0010297)
Link: http://www.informatics.jax.org/searches/Phat.cgi?id=MP:0010297
Set type: phenotype
Association: gene-phenotype associations from phenotyping studies of knockout mice
Measurement: association by various assays depending on phenotype

Genes (83):
SRPX, TSPAN33, GNMT, DNA2, NBN, SMURF2, HTATIP2, AURKA, USP44, CBX7, AHR, BECN1, TXNIP, SIRT2, HIC1, IQGAP2, RASSF5, BUB1B, PRDX1, FZR1, FAH, ANXA7, VHL, NUDT1, FANCM,
FBXO4, APC, TNK1, TPX2, BHLHA15, MAD1L1, NCOA5, STK11, AURKB, CAT, TSC2, RGPD1, FOXM1, ATAD5, PLK3, MC4R, CDKN1A, BRCA1, MCM9, UACA, ENTPD5, SAV1, EAF2, CERS2, ATP11C,
PTEN, XPA, ACOX1, BUB1, TRIM24, STAG1, NR1H4, ABCB4, CDC20, SPTBN1, SOCS1, MIR122, MZF1, TRIM62, MCM4, FHIT, CCNDBP1, TSC1, FASLG, NF1, LZTS1, PINX1, BHMT, ATM, CUL9,
S100A4, RINT1, PRKAR1A, PSMB9, MSH2, TP53, CCNG1, GTF2IRD1
